Organism: Homo sapiens
Source: Harmonizome dataset GeneRIF Biological Term Annotations
Set type: biological term
Association: gene-biological term associations from literature-supported statements describing functions of genes
Measurement: association by literature curation

Genes (238):
RAD51, FASLG, TGFB1, GBA1, POSTN, STAT3, KLF6, IFNG, SULF2, TGFB2, LY96, THBS2, ABCB5, DCN, CXCL8, SST, SLC16A4, TNF, SSTR1, NGF, TCF4, NGFR, ROCK2, MMP9, KRT12,
CNTNAP4, FAS, S100A8, VEGFA, EGFR, BSG, LACRT, TRPV1, STAT1, JUN, FOXO1, MMP10, MIR145, CHST6, IGF1, BST1, IL4, CCBE1, ITGA5, AKT1, MMP2, PITX2, MAPK9, ITGA6, CYP4V2,
TLR4, MUC20, MMP12, NTM, CAT, KRT8, P2RY2, IL33, ZNF469, TLR9, TRPC4, MMP14, CLCA2, TCF7L2, IPO13, TRPV4, PRSS56, PARK7, FOXC1, IL32, GSN, ACTB, CDC42, GJA1, ITGAV,
LAMP1, SMAD3, ITGB1, ROCK1, CCR7, PXDN, TLR3, CTSF, SLC4A11, ACTBL2, GH1, IGF1R, ABCC2, HSPA8, EREG, COL12A1, PTK2, FLNA, CTNNB1, F11R, AZU1, CLU, TMSB4X, CCN2, MUC16,
THBS1, MFRP, AQP1, HSPA1A, THBD, FGF2, IL6R, NPR2, THBS3, TLR2, VSX1, NOD2, S100A9, EGF, MT-ND3, WNT5A, KERA, UBIAD1, CDC42SE2, STMN1, RET, SLC16A1, MUC1, NOTCH1, IL1B,
MYOC, IL33R, OCLN, TP53, GLA, PAX6, HIF1AN, CRYAA, IVL, C1GALT1, TLR5, SSTR2, AQP5, NOTCH2, TACSTD2, COCH, POU5F1, PLK3, MIR143, BCL3, HSP90AA1, MIR205, STS, CD38, CYP1B1,
EIF5A, EPYC, CCL17, RHOA, NLRP1, IL17A, CDH2, FLT4, CDKN1A, JAK2, P2RX7, LCN1, FLG, INPPL1, AGTR2, FOS, COL8A1, SULF1, ERBB2, INSR, PIKFYVE, CTCF, FLT1, ZBTB16, DEFB4A,
NFE2L2, MARVELD3, ABCG2, IL6, LGR5, TF, PDGFRA, ADH1B, HMOX2, NFIC, ALDH3A1, TFRC, KRT3, ZEB1, HSPD1, MUC4, TGFB3, VIP, SP1, ELAVL1, CDKN2A, RSPO1, PXN, CCL20, MTOR,
IL17F, PRNP, CHRNA3, COL5A1, TGFBI, SFTPD, IL6ST, VEGFC, MUC5AC, ANGPT4, DEFB109A, FNDC3B, COL8A2, SLC5A6, MMP1, TFF3, MAPK8, CHST4, FN1, MME, CDKN1B, VASH1, COL17A1, ITGB6, TRPV2,
LUM, TP63, MIR184, SMAD2, BIRC5, SIRT1, HIF1A, ABHD5, PTPN1, SEMA3A, WNT7A, NEWENTRY, NFKB1

Gene set: corneal
